acid secretion
Rattus norvegicus, Gene Ontology annotations

The controlled release of acid by a cell or a tissue.

Identifier: GO:0046717
Parent terms: is a secretion
Child terms with annotated genes: gastric acid secretion (12); gamma-aminobutyric acid secretion (11); bile acid secretion (9); citric acid secretion (1); lactic acid secretion (3); oxalic acid secretion (2)
Aspect: biological process
Evidence codes: IDA direct assay; ISO sequence orthology

Genes annotated directly (3):
- Drd2 (dopamine receptor D2): involved in, IDA PMID:8302280
- Slc22a16 (solute carrier family 22 member 16): involved in, ISO
- Drd3 (dopamine receptor D3): involved in, IDA PMID:8302280

Further genes annotated to more specific terms (38):
Abcb4 Acacb Agxt Apba1 Atp4a Best1 Cacna1a Cacnb4 Cartpt Casr Cckar Cckbr Chrm5 Crh Fabp1 Ghrl Grm4 Hrh2 Kcnq1 Myc Nf1 Nherf1 Nmu Pak1 Pnoc
Slc25a12 Slc26a6 Slc26a7 Slc32a1 Slc51a Slc51b Slc9a4 Snx10 Stard10 Trpc4 Ugt1a2 Ugt1a3 Umod
